Structure: RIFL
Species: Caenorhabditis elegans
Database: WormBase anatomy annotations
Description: Ring interneuron
Identifier: WBbt:0003936
Parent terms: is a retrovesicular ganglion neuron; is a RIF

Genes expressed here (33):
- oig-1 (Immunoglobulin domain-containing protein oig-1): WBPaper00060815
- lin-11 (Protein lin-11): WBPaper00050810; WBPaper00060123; WBPaper00060815 | uncertain, WBPaper00050810; WBPaper00060815
- lin-29 (C2H2-type domain-containing protein;Zinc finger transcription factor lin-29): WBPaper00055982
- srh-266 (Serpentine Receptor, class H): uncertain, WBPaper00053510
- glr-5 (GLutamate Receptor family (AMPA)): WBPaper00004567
- rig-6 (Contactin rig-6): WBPaper00033047
- pdfr-1 (Calcitonin receptor-like protein 1): WBPaper00041718
- plc-1 (1-phosphatidylinositol 4,5-bisphosphate phosphodiesterase epsilon-1;Phosphoinositide phospholipase C): WBPaper00043994
- unc-47 (Vesicular GABA transporter): WBPaper00050266
- C15C8.4 (Alpha-2-macroglobulin RAP C-terminal domain-containing protein): WBPaper00060815 | uncertain, WBPaper00044287
- zag-1 (Zinc finger E-box-binding homeobox protein zag-1): WBPaper00055360; WBPaper00060123
- plr-1 (putative E3 ubiquitin-protein ligase plr-1): uncertain, WBPaper00044679
- odr-2 (Homolog of Odr-2 (Two);Protein quiver;Protein sleepless): WBPaper00004498; WBPaper00060815
- unc-8 (Degenerin unc-8): WBPaper00060815
- cho-1 (High-affinity choline transporter 1): WBPaper00049020; WBPaper00060815
- unc-7 (Innexin;Innexin unc-7): WBPaper00034741
- sra-11 (Serpentine receptor class alpha-11): WBPaper00024232; WBPaper00053510
- pbo-5 (Proton-gated ion channel subunit pbo-5): WBPaper00031426
- top-1 (DNA topoisomerase 1): WBPaper00040927
- unc-17 (Vesicular acetylcholine transporter unc-17): WBPaper00049020
- gakh-1 (Protein kinase domain-containing protein): WBPaper00053550
- dop-5 (G-protein coupled receptors family 1 profile domain-containing protein): WBPaper00050525
- unc-6 (Netrin unc-6): WBPaper00002378; WBPaper00053702
- riok-1 (Serine/threonine-protein kinase RIO1): WBPaper00045385
- srab-3 (Serpentine Receptor, class AB (class A-like)): WBPaper00053510
- unc-9 (Innexin;Innexin unc-9): WBPaper00034741
- ntr-2 (Nematocin receptor 2): uncertain, WBPaper00041684
- magi-1 (Guanylate kinase;Membrane-associated guanylate kinase, WW and PDZ domain-containing protein 2;PDZ domain-containing protein): WBPaper00034656
- glr-4 (GLutamate Receptor family (AMPA)): WBPaper00004567
- syg-1 (Ig-like domain-containing protein;Synaptogenesis protein syg-1): WBPaper00033047
- rig-5 (Ig-like domain-containing protein): uncertain, WBPaper00033047
- exc-7 (RRM domain-containing protein): WBPaper00058767
- mbr-1 (Mblk-1-related factor 1): uncertain, WBPaper00026753

Genes expressed here: WBPaper00060123 (18):
vab-3 ceh-58 ceh-44 unc-62 ceh-39 ceh-88 ceh-82 ceh-16 ceh-74 ceh-100 ceh-48 ceh-18 ceh-38 ceh-20 ceh-30 ceh-21 ceh-89 ceh-41
